Becker disease
Homo sapiens, Rat Genome Database disease ontology annotations

A myotonia congenita that is characterized by muscle stiffness and an inability of the muscle to relax after voluntary contraction and that has material basis in homozygous or compound heterozygous mutation in the gene encoding skeletal muscle chloride channel-1 (CLCN1) on chromosome 7q34.

Identifier: DOID:0081335
Synonyms: CONGENITAL MYOTONIA, AUTOSOMAL RECESSIVE FORM; Myotonia Congenita, Autosomal Recessive
Parent terms: is a autosomal recessive disease; is a myotonia congenita
Evidence codes: IAGP association of genotype and phenotype

Genes annotated directly (1):
- CLCN1 (chloride voltage-gated channel 1): IAGP from ClinVar; IAGP from OMIM; IAGP from ClinVar PMID:10051520; 36 more
